Set: MP_DECREASED_MICROGLIAL_CELL_ACTIVATION
Species: Mus musculus
Database: MSigDB 2026.2.Mm, Mammalian Phenotype Ontology
Description: decrease in the change in morphology and behavior of a microglial cell resulting from exposure to a cytokine, chemokine, cellular ligand, or soluble factor, during the maturation to the fully active phagocytic form
Exact source: MP:0020449

Members (7):
- Ccl3 (C-C motif chemokine ligand 3)
- Ccr5 (C-C motif chemokine receptor 5)
- Neil3 (nei like 3 (E. coli))
- Ptgdr (prostaglandin D receptor)
- Sarm1 (sterile alpha and HEAT/Armadillo motif containing 1)
- Tlr2 (toll-like receptor 2)
- Trem2 (triggering receptor expressed on myeloid cells 2)
